Organism: Mus musculus
Source: CellMarker 2.0
Tissue: Pancreas
Condition: Pancreatic cancer

Marker genes (1):
- Cd3e (CD3 antigen, epsilon polypeptide): reported as CD3; experiment (PMID 35348629)

Cell type: T cell, Pancreas, Pancreatic cancer
Cell Ontology: CL:0000084
Papers: Identification of Functional Heterogeneity of Carcinoma-Associated Fibroblasts with Distinct IL-6 Mediated Therapy Resistance in Pancreatic Cancer. Cancer discovery 2022 (PMID 35348629)
